Organism: Caenorhabditis elegans
Source: WormEnrichr library RNAi Phenotypes WormBase 2018
Set type: genes associated with a phenotype

Genes (12):
src-1, chc-1, unc-108, epn-1, gsk-3, W03C9.5, rab-5, rab-7, pat-3, rab-14, mtm-3, ina-1

Set: accumulated somatic cell corpses WBPhenotype:0001181
